Transcription factor: SLC34A2 (solute carrier family 34 member 2)
Species: Homo sapiens
Database: TransmiR v3, literature

Activated microRNAs (1):
- hsa-mir-25: SH-SY5Y, ChIP, Luciferase reporter assay; PMID 30868061
